Organism: Mus musculus
Source: Alliance of Genome Resources disease annotations
Evidence codes: IEA electronic annotation

Associated genes (1):
- Hcn2 (hyperpolarization-activated, cyclic nucleotide-gated K+ 2): implicated via orthology, IEA based on HCN2 (Hsa)

Disease: familial febrile seizures 2
A familial febrile seizures that has material basis in variation in a region on chromosome 19p13.3.
Identifier: DOID:0111310
Synonyms: familial febrile convulsions 2; FEB2; HCN2-RELATED CONDITION; HCN2 RELATED DISORDER
Parent terms: is a familial febrile seizures
